Organism: Saccharomyces cerevisiae
Source: YeastEnrichr library GO Biological Process 2018
Set type: genes annotated to a Gene Ontology biological process

Genes (9):
- CSM1 (Csm1p)
- FOB1 (replication fork barrier binding protein FOB1)
- LRS4 (Lrs4p)
- SCC2 (cohesin-loading factor complex subunit SCC2)
- SCC4 (cohesin-loading factor complex subunit SCC4)
- SMC2 (condensin subunit SMC2)
- SMC4 (condensin subunit SMC4)
- TOF2 (Tof2p)
- YCG1 (condensin subunit YCG1)

Set: rDNA condensation (GO:0070550)
